Organism: Mus musculus
Source: MSigDB 2026.2.Mm, Mammalian Phenotype Ontology

Members (301):
1500009L16Rik, Aass, Abcb4, Abcc6, Abcg5, Abcg8, Acadl, Acadm, Acadvl, Acbd5, Ace, Actg2, Acy3, Adam33, Adamts2, Adcy3, Adora1, Agrp, Agt, Agxt2, Ahcyl1, AI467606, Aldh4a1, Alkbh6, Aqp1,
Aqp11, Aqp3, Ar, Arg1, Arg2, Arhgdia, Arid1b, Arl15, Asl, Ass1, Atp5f1b, Atp8a2, Atp8b1, Bckdhb, Bcl2, Bcs1l, Bdkrb2, Blvrb, Bpgm, C1galt1, Cacna1f, Camkmt, Camsap3, Capza2, Cbs,
Cbx1, Cbx6, Ccni, Cd2ap, Cd320, Cd55b, Cdk18, Cdo1, Cebpa, Chchd10, Chdh, Clcnkb, Cldn12, Cldn2, Clec2h, Cltrn, Col18a1, Col4a3, Col4a4, Col4a5, Cox14, Cpa1, Cpd, Csmd1, Cth,
Cxcr2, Cyp17a1, Cys1, D7Ertd443e, Dao, Dbn1, Dctn1, Ddx42, Decr2, Dhx33, Dio1, Dio2, Dlgap4, Dnai3, Dnase1, Dnpep, Dph6, Dsg1c, Duox2, Duoxa2, Egfr, Eif2ak2, Eppin, Fads6, Fah,
Fbxw8, Fgl2, Folr1, Fsbp, Fyttd1, Gckr, Gcnt2, Gfus, Gldc, Glis2, Gls2, Gm5127, Gnao1, Gnmt, Gpd1, Gpd2, Gpr176, Gpr22, Gt(ROSA)26Sor, Gtf2e2, Gtpbp10, Hadha, Hcfc1, Hddc2, Hnf1a,
Hpcal1, Hpse, Id2, Ift43, Igsf9, Ikzf3, Il6ra, Inhbb, Irf6, Ism1, Itga1, Jarid2, Kctd1, Kctd15, Kdm4b, Kiss1r, Klhdc2, Klrc3, Kng2, Lama5, Large1, Lce1m, Lepr, Lgmn, Lgr4,
Lmnb2, Lonrf2, Lrba, Lrmda, Lrrc23, Lsm8, Mafb, Magi2, Magix, Map3k12, Mapk13, Mat1a, Mitf, Mlec, Mlxip, Mmachc, Mmut, Mocos, Mocs2, Morc4, Mpv17, Mras, Mrps35, Mstn, Mtarc1,
Mthfr, Mtr, Mtrr, Mybpc3, Myof, Nadk2, Ncoa1, Ndrg4, Ndufs1, Ndufs4, Nek8, Nfe2l2, Nol9, Nos2, Nox4, Nphp1, Nphs2, Nt5dc2, Nucks1, Nudcd3, Oat, Otc, Pah, Pcbd1, Pdgfc,
Pgam5, Pias1, Pik3c2a, Pkd1, Pkd2l2, Plpp3, Pou3f3, Ppil1, Ppp3ca, Prmt1, Prodh, Prodh2, Prss53, Psg25, Ptchd1, Ptgis, Ptgs2, Pttg1, Qdpr, Rab4b, Ren1, Rgs2, Rnf10, Rragc, Rrm2b,
Rsad2, Rspo1, Rtn3, Scand1, Scube3, Sdc1, Serpinb2, Sgms1, Shmt1, Skida1, Slc12a1, Slc13a3, Slc22a8, Slc25a32, Slc25a4, Slc28a1, Slc2a9, Slc38a10, Slc38a3, Slc3a1, Slc43a2, Slc46a1, Slc47a1, Slc52a3, Slc7a11,
Smad3, Smagp, Snca, Socs2, Spata3, Spp1, Spr, Spred3, Spryd3, Sqstm1, Srsf4, Stard9, Stk24, Stk3, Sucla2, Tbc1d22a, Tbc1d31, Tdo2, Tead3, Tfap2b, Tgfb1, Thra, Thrb, Tmem127, Tmem218,
Tox4, Trh, Trp53i11, Try10, Tulp3, Ubp1, Ucn3, Ulk3, Umod, Unc13c, Unc93b1, Uox, Upk3a, Usp1, Vegfa, Vim, Wdr89, Wdsub1, Wnt1, Xdh, Zfand3, Zfp354a, Zfp367, Zfp61, Zmynd11,
Zscan10

Set: MP_INCREASED_CIRCULATING_AMINO_ACID_LEVEL
increase in the amount in the blood of a carboxylic acid containing one or more amino groups (-NH2) and a carboxyl (-COOH) group
Exact source: MP:0014530
